Leptin Deficiency Or Dysfunction
Homo sapiens, Harmonizome dataset DisGeNET Gene-Disease Associations

Link: https://www.disgenet.org/browser/0/1/0/C3554224
Set type: disease
Association: gene-disease associations curated from genetic association studies
Measurement: genetic association by data aggregation from genome-wide association and other genetic association studies

Genes (15):
AGRP, CMKLR1, CMKLR2, CNTF, FGF21, LEP, LEPR, NPY2R, PPARG, RARRES2, SERPINE1, TBX1, TRH, VEGFA, WNT5A
